iModulon: MdcR iModulon
Species: Pseudomonas aeruginosa PAO1
Database: iModulonDB, dataset precise411
Regulator: MdcR
Function: Malonate synthesis
Category: Miscellaneous Metabolism
Overlap with the known regulon: precision 78%, recall 100%
Method: independent component analysis of an RNA expression compendium
Expression variance explained: 0.34%

Member genes:
- mdcA (PA0208): malonate decarboxylase subunit alpha [Lipid transport and metabolism]
- PA0209: 2-(5''-triphosphoribosyl)-3'-dephosphocoenzyme-A synthase [Coenzyme transport and metabolism]
- mdcC (PA0210): malonate decarboxylase acyl carrier protein [Energy production and conversion]
- mdcD (PA0211): malonate decarboxylase subunit beta [Lipid transport and metabolism]
- mdcE (PA0212): malonate decarboxylase subunit gamma [Lipid transport and metabolism]
- PA0213: phosphoribosyl-dephospho-CoA transferase [Coenzyme transport and metabolism]
- PA0214: acyl transferase [Lipid transport and metabolism]
- PA0215: malonate transporter MadL [Function unknown]
- PA0216: malonate transporter MadM [Function unknown]
